# cfa-miR-217

Organism: Canis lupus familiaris
Source: miRDB v6.0
Method: targets predicted by MirTarget, scored from 50 to 100; a score above 80 is most likely real

Predicted targets, score 80 to 90 (38):
- CLDN34 (claudin 34)
- MGAT4A (alpha-1,3-mannosyl-glycoprotein 4-beta-N-acetylglucosaminyltransferase A)
- UBL3 (ubiquitin like 3)
- ADAMTS1 (ADAM metallopeptidase with thrombospondin type 1 motif 1)
- TRPS1 (transcriptional repressor GATA binding 1)
- SPOPL (speckle type BTB/POZ protein like)
- KLK13 (kallikrein related peptidase 13)
- SH3PXD2A (SH3 and PX domains 2A)
- PRR16 (proline rich 16)
- PROX1 (prospero homeobox 1)
- DENND6A (DENN domain containing 6A)
- IKBIP (IKBKB interacting protein)
- RPS6KA6 (ribosomal protein S6 kinase A6)
- CEP128 (centrosomal protein 128)
- DDX46 (DEAD-box helicase 46)
- ERCC6 (ERCC excision repair 6, chromatin remodeling factor)
- CRLS1 (cardiolipin synthase 1)
- ZNF169 (zinc finger protein 169)
- ESCO1 (establishment of sister chromatid cohesion N-acetyltransferase 1)
- EEA1 (early endosome antigen 1)
- RTF1 (RTF1 homolog, Paf1/RNA polymerase II complex component)
- VAT1L (vesicle amine transport 1 like)
- SEH1L (SEH1 like nucleoporin)
- PAN3 (poly(A) specific ribonuclease subunit PAN3)
- ADAMTS20 (ADAM metallopeptidase with thrombospondin type 1 motif 20)
- TRIL (TLR4 interactor with leucine rich repeats)
- NFXL1 (nuclear transcription factor, X-box binding like 1)
- SNTN (sentan, cilia apical structure protein)
- LRRC57 (leucine rich repeat containing 57)
- ABCD2 (ATP binding cassette subfamily D member 2)
- TM9SF3 (transmembrane 9 superfamily member 3)
- TMEM178A (transmembrane protein 178A)
- TMEM52B (transmembrane protein 52B)
- PTPN14 (protein tyrosine phosphatase non-receptor type 14)
- CHST11 (carbohydrate sulfotransferase 11)
- LOC477391 (zinc finger protein 596-like)
- NCBP2 (nuclear cap binding protein subunit 2)
- PRKCH (protein kinase C eta)

Predicted targets, score 90 to 100 (37):
URB2 USP27X GPM6A ATP11C RBFOX1 ANLN CCAR1 CBR4 NFAT5 SEMA3A HNF1B LPAR1 FBN2 ESD C11H5orf24 EZH2 RBSN KCNH5 SLC38A2 LAMP2 APPBP2 TMTC4 ZNF711 ADGRB3 PICALM
MIER3 SIRT1 PPM1D STT3A G6PC1 DNAJA1 CHN2 CDIN1 NFYB YBX3 FRMD5 RIMS2

Transcript models since retired from RefSeq, score 80 or more (129):
- XM_005615756
- XM_005615757
- XM_005615758
- XM_005615759
- XM_005615979
- XM_005615987
- XM_005615988
- XM_005617404
- XM_005618178
- XM_005618179
- XM_005620767
- XM_005620768
- XM_005623015
- XM_005623018
- XM_005623032
- XM_005623441
- XM_005626356
- XM_005626436
- XM_005626909
- XM_005626917
- XM_005627846
- XM_005627848
- XM_005627853
- XM_005627854
- XM_005627859
- XM_005628168
- XM_005628258
- XM_005628259
- XM_005628260
- XM_005628261
- XM_005628262
- XM_005628263
- XM_005629512
- XM_005629934
- XM_005631000
- XM_005633882
- XM_005633958
- XM_005636944
- XM_005637483
- XM_005637851
- XM_005641096
- XM_005641542
- XM_005641885
- XM_014106980
- XM_014107479
- XM_014107584
- XM_014108288
- XM_014108893
- XM_014108912
- XM_014108913
- XM_014109496
- XM_014109601
- XM_014110647
- XM_014110648
- XM_014110649
- XM_014110650
- XM_014110651
- XM_014110652
- XM_014110981
- XM_014110982
- XM_014110983
- XM_014110984
- XM_014110985
- XM_014110986
- XM_014110987
- XM_014110988
- XM_014110989
- XM_014111877
- XM_014111878
- XM_014111879
- XM_014111880
- XM_014111882
- XM_014111883
- XM_014111884
- XM_014111917
- XM_014112252
- XM_014112852
- XM_014112853
- XM_014113185
- XM_014113785
- XM_014115719
- XM_014115739
- XM_014115927
- XM_014115928
- XM_014115929
- XM_014115956
- XM_014117695
- XM_014117724
- XM_014118558
- XM_014118559
- XM_014118560
- XM_014118561
- XM_014118562
- XM_014118563
- XM_014118564
- XM_014118566
- XM_014118567
- XM_014118568
- XM_014118569
- XM_014118570
- XM_014118571
- XM_014118572
- XM_014118573
- XM_014118574
- XM_014118591
- XM_014118592
- XM_014119073
- XM_014119075
- XM_014119555
- XM_014119673
- XM_014119674
- XM_014119676
- XM_014119677
- XM_014119679
- XM_014120137
- XM_014120138
- XM_014120139
- XM_014121668
- XM_014121671
- XM_531939
- XM_535479
- XM_536350
- XM_538109
- XM_544061
- XM_546818
- XM_843419
- XM_844143
- XM_859725
- XM_859741
